microRNA set: platelet activation (GO:0030168)
Species: Rattus norvegicus
Database: miEAA, GO Annotations indirect mature

microRNAs (3):
rno-miR-378a-5p rno-miR-133a-5p rno-miR-378a-3p
